# MTFR1L

Organism: Homo sapiens
Source: miEAA, miRTarBase mature

microRNAs (49):
- hsa-miR-424-5p
- hsa-miR-155-3p
- hsa-miR-4655-5p
- hsa-miR-6769b-3p
- hsa-miR-6833-3p
- hsa-miR-1973
- hsa-miR-4757-3p
- hsa-miR-3685
- hsa-miR-7976
- hsa-miR-16-5p
- hsa-miR-6887-3p
- hsa-miR-5696
- hsa-miR-107
- hsa-miR-4753-3p
- hsa-miR-6768-5p
- hsa-miR-4768-5p
- hsa-miR-3173-5p
- hsa-miR-384
- hsa-let-7a-5p
- hsa-miR-6081
- hsa-miR-1281
- hsa-miR-4688
- hsa-miR-6838-5p
- hsa-miR-874-3p
- hsa-miR-15a-5p
- hsa-miR-4729
- hsa-miR-195-5p
- hsa-miR-3124-3p
- hsa-miR-7844-5p
- hsa-miR-103a-3p
- hsa-miR-3117-3p
- hsa-miR-146b-3p
- hsa-miR-7110-3p
- hsa-miR-497-5p
- hsa-miR-6799-3p
- hsa-miR-942-5p
- hsa-miR-4667-3p
- hsa-miR-4723-3p
- hsa-miR-377-3p
- hsa-miR-3183
- hsa-miR-6873-3p
- hsa-miR-7111-3p
- hsa-miR-6743-5p
- hsa-miR-6817-3p
- hsa-miR-6809-5p
- hsa-miR-15b-5p
- hsa-miR-651-5p
- hsa-miR-5193
- hsa-miR-7848-3p
